# maintenance of gastrointestinal epithelium

Organism: Macaca mulatta
Source: Gene Ontology annotations
Aspect: biological process
Evidence codes: IBA biological aspect of ancestor; IEA electronic annotation

Protection of epithelial surfaces of the gastrointestinal tract from proteolytic and caustic digestive agents.

Genes annotated directly (1):
- VSIG1 (V-set and immunoglobulin domain containing 1): involved in, IEA; IBA

Genes annotated directly: involved in, IBA (5):
CRACD, MUC4, TFF1, TFF2, TFF3

Genes annotated directly: involved in, IEA (6):
MUC13, STRAP, TLR9, RBP4, HTR4, NOD2

Further genes annotated to more specific terms (6):
TLR4, IL17A, SOX9, HSPB1, IL10RA, INAVA

Identifier: GO:0030277
Parent terms: is a epithelial structure maintenance; is a digestive system process
Child terms with annotated genes: intestinal epithelial structure maintenance (6)
